klk6
Homo sapiens, Harmonizome dataset GeneRIF Biological Term Annotations

kallikrein-related peptidase 6. Kallikreins are a subgroup of serine proteases having diverse physiological functions. Growing evidence suggests that many kallikreins are implicated in carcinogenesis and some have potential as novel cancer and other disease biomarkers. This gene is one of the fifteen kallikrein subfamily members located in a cluster on chromosome 19. The encoded enzyme is regulated by steroid hormones. In tissue culture, the enzyme has been found to generate amyloidogenic fragments from the amyloid precursor protein, suggesting a potential for involvement in Alzheimer's disease. Multiple alternatively spliced transcript variants that encode different isoforms have been identified for this gene. [provided by RefSeq, Jul 2008] (NCBI Entrez Gene Database, 5653)

Set type: biological term
Association: gene-biological term associations from literature-supported statements describing functions of genes
Measurement: association by literature curation

Genes (6):
BDKRB1, KLK1, KLK10, KLK13, KLK6, SNCA
